Organism: Drosophila melanogaster
Source: Gene Ontology annotations
Aspect: molecular function
Evidence codes: NAS non-traceable author statement

Complexes and other annotated entities (1):
- CKM complex: enables, NAS PMID:17290221

GO term: mediator complex binding
Binding to a mediator complex. The mediator complex is a protein complex that interacts with the carboxy-terminal domain of the largest subunit of RNA polymerase II and plays an active role in transducing the signal from a transcription factor to the transcriptional machinery. The Saccharomyces complex contains several identifiable subcomplexes: a head domain comprising Srb2, -4, and -5, Med6, -8, and -11, and Rox3 proteins; a middle domain comprising Med1, -4, and -7, Nut1 and -2, Cse2, Rgr1, Soh1, and Srb7 proteins; a tail consisting of Gal11p, Med2p, Pgd1p, and Sin4p; and a regulatory subcomplex comprising Ssn2, -3, and -8, and Srb8 proteins. Metazoan mediator complexes have similar modular structures and include homologs of yeast Srb and Med proteins.
Identifier: GO:0036033
Parent terms: is a protein-containing complex binding
